Factor: CDK9 (cyclin dependent kinase 9) (part 8 of 10)
Species: Homo sapiens
Database: GTRD 20.06
Method: at least one ChIP-seq meta-cluster of the factor in the promoter, -1000 to +100 bp from the transcription start site

Bound genes, continued:
CCDC34, RHOG, TMEM45B, ENSG00000235035, IGLV11-55, MSRB3, ISM1, AP3M1, TMBIM6, CDC42SE2, PRPF6, KIAA1549, BAG3, LRRC41, ZNF606-AS1, WNT2, DYNLL1, TICAM1, ENSG00000274259, IGKJ2, STMN2, TMEM105, LRATD1, MIR4535, NLRX1,
NFIA-AS1, RSAD2, PRSS3P3, AL034428.1, GABRA1, SRGN, IRF4, OTULIN, TENT5B, ENSG00000229766, RALYL, GHITM, RGMB, B9D2, GNAT2, ENSG00000273269, BRK1, MAJIN, CBR3, ENSG00000254320, AC008608.2, NUP42, VPS37C, MSANTD1, RN7SKP192,
RHOD, SCG5, MMP2, RPS29P4, ENSG00000261574, ENSG00000276718, FCSK, ENSG00000248884, RNVU1-4, CIDEB, FRAT2, ARHGEF26-AS1, TNFRSF10D, TUBA3D, MIR6083, PPP4R2, HOXA13, CCDC116, ENSG00000251569, TBX4, LOC101928008, ENSG00000234709, SP2, MIR4502, ZFHX2,
AC010907.2, ENSG00000245662, CGREF1, CCNDBP1, OMP, AC009163.1, HACL1, C6orf141, SYNPO2, ZNF519, ENSG00000283294, GABRE, ENSG00000280233, AL512380.2, ENSG00000268222, AC106706.1, RNA5SP379, DNPH1, IFRD2, DUX4L17, NAGK, PAMR1, COL25A1-DT, ENSG00000264057, RPS27P16,
TSPAN9, ZFAND2A, ENSG00000225046, LAMC1, SLCO6A1, CDC40, CARD19, ENSG00000226747, ENSG00000257830, HOXA10-AS, BIN2P2, GFOD3P, CEP85L, CCDC144NL, TMEM87A, RBM22P3, ATOH8, AC012150.1, SIM1, CFAP20DC, ENSG00000253552, AC137630.2, ENSG00000255182, RALA, TRBV20OR9-2,
ENSG00000177822, DPP8, ENSG00000254286, ANKRD39, B4GALT5, ENSG00000279539, NUBP1, EFCAB14, PPCS, PCDHGC4, RARS1, AC099542.2, EP400, CRNKL1, ENSG00000244158, NXF1, ZNF160, NME6, TRPM1, ZNF468, LSR, ENSG00000234680, ANXA1, SLC47A2, ENSG00000224066,
AC023389.1, CANX, ENSG00000236698, AC009063.3, MARCHF7, ST7-AS1, AL445190.1, ENSG00000278896, ACTB, TNFRSF14, ENSG00000279347, MT-TG, ADAT3, AL513190.1, RPS6KA1, LOC124905349, CD44, LINC01831, EFTUD2, ABCC5, DHDH, ENSG00000279334, ENSG00000258955, P2RY6, UHRF2,
FBXO42, CPAP, ENSG00000225885, ATF6B, PSMD7, RNU1-129P, PRXL2B, DENND3-AS1, GGN, CDC25B, DDX11L10, ENSG00000283151, RDH10, KC877392.1, ENSG00000248537, AC007881.2, DYNLT2, RNVU1-27, LOC124904154, ACBD7, LGI3, VIM, PHACTR4, ENSG00000229228, LINC00879,
KRTCAP2, ENSG00000259346, ENSG00000259316, KAT14, TMEM80, PPM1N, MIR548AW, CRACDL, MAML3, DUS4L, ZNF451, MTND4P28, ENSG00000224352, IDH3A, ATP6V0E2-AS1, P2RY1, CDH5, CSPP1, SUPT5H, PLAC8, TMEM260, AMFR, ENSG00000267146, AOAH, GAREM1,
MIR4713, AL158166.1, LINC02259, NUDT19, RN7SL838P, ZNF460, GLRX5, ENSG00000254673, LOC105373223, DBNDD2, RPL17P41, ANP32A, PRCD, RPL3, BET1, ENSG00000214077, AC009065.1, BMP2, GPIHBP1, DYDC1, PRRG1, PLA2G4D, ENSG00000224069, SLC27A2, GRIN3A,
MMP28, ZNF491, PCDHA8, BMP2K, RHEX, OAS3, EXOC3L2, KCNG3, GIT2, FAM193A, LY9, PCDHB3, AKR1C3, AQP3, DMRTC2, PCGF2, AC092447.4, RAB17, FLNA, GRAMD2A, ENSG00000248693, DTX2, USP32, GORASP1, RHOF,
SRC, SLC6A16, ICAM2, TIAM1, GLI3, TACC1, ENSG00000213642, MBNL1, NLGN4X, ENSG00000260051, PABIR3, ENSG00000235746, EIF2B3, STXBP4, ADCY10P1, AC006449.6, HILPDA, OSGEP, ENSG00000267658, GOLGA8B, CHSY3, DNAH3, RAD51B, IQGAP2, LINC02610,
RUVBL1-AS1, ADAMTSL1, AC022558.2, LRP12, RNA5SP132, NETO2, HADH, LARP4B-DT, ENSG00000275157, MIR188, FN3K, AKIRIN1, SGMS2, LOC124906892, SEPTIN7P2, SAMTOR, PDZRN3, HK1, MT1A, WWTR1-AS1, ITM2B, CIMAP1D, MID1, HTRA3, ENSG00000227468,
EPB41L4B, AC005256.1, AC006115.1, DPM3, GPC2, ARHGAP11A, YAF2, RHBDD2, PRSS42P, EHMT2, HCFC2, AC092119.3, CFAP61, SNW1, GADD45GIP1, FAAP24, C1QTNF1, AC000372.1, C22orf31, ENSG00000250159, ENSG00000234690, ENSG00000145391, NCKIPSD, PLPPR2, GATA6,
EIF4G3, SLC20A2, RN7SL846P, OASL2P, KGD4, AL512408.1, ENSG00000204709, OCIAD1, TEKT4, ING4, TOR1AIP1, ENSG00000228007, CEP19, CIBAR1, ENSG00000203588, AC008115.3, GSC, LOC124902727, CEP170B, NPTN, IL4I1, USP53, SLC25A22, EIF4EBP3, NELFE,
ENSG00000250099, AL138762.1, FANCA, LOC105375743, LINC01567, AP4M1, ATP6V1G1P5, AL355472.2, CSTF3-DT, AP000282.1, BID, AC007556.1, MIR150, MEGF8, ATP11A-AS1, ENSG00000267360, NSMCE3, ENSG00000280717, ZDHHC3, ENSG00000225650, LLGL1, ARRB2, ENSG00000283528, PRKDC, MCM9,
KCNK6, AC009061.1, NFU1, NXPE3, LPP, MT-CYB, ENSG00000232121, NKIRAS2, ZSCAN5C, RN7SL2, PTPRA, AP000936.1, FAM162B, ENSG00000244086, IGHVII-60-1, FRS3, MAPK8, TTLL12, MCRIP2, ENSG00000269954, TSPYL1, GPR171, ASF1A, BLVRA, LOC101929269,
SLC13A3, PSMC3IP, ATP5MJ, GPR101, MIR4540, LINC01258, AC018521.4, MMP17, GTF3C5, ENSG00000204429, NOVA1, MPC2, ENSG00000229921, EPHB2, SPTAN1, PSMB9, FLVCR2-AS1, GABRQ, ENSG00000277324, ENSG00000227195, ENSG00000274310, ENSG00000277583, GDF5, ADAMTS20, AL355472.3,
RBM48, RN7SL394P, TMEM121B, ENSG00000276949, ENSG00000225579, RAB5A, CLPX, AC122129.2, TMEM191C, KNTC1, AC017104.1, CHST8, JPT2, U47924.1, ENSG00000280040, AL138899.1, ENSG00000279901, MIR6079, ENSG00000251322, RPL22, ZNF582-DT, DDX59, ZNF462, PARP14, GUCY1A1,
ENSG00000229386, EFCAB13, MIR759, TIMM44, GPRC5D, ENSG00000224579, CAPN1-AS1, BRMS1, NUDT21, AL138918.1, USP2, DPY19L2P1, WRAP53, ENSG00000227054, DIS3L-AS1, MYRF, SPNS1, ENSG00000272459, AC003070.1, CTU2, JAK2, ENSG00000266904, ZNF28, ZBTB37, FAM86MP,
AC016394.2, ENSG00000232065, ANKRD24, ZNF649-AS1, XAF1, LOC124903590, KLF7, ZNF207, NBR1, RN7SL523P, LAMB1, ZCCHC12, MFAP1, CARD9, CALB1, C11orf71, MOGAT2, ENSG00000269388, PRKX, ENSG00000279136, PRIM1, CHIAP1, AZIN2, ENSG00000243501, ENSG00000260702,
JADE3, ZNF841, NPTX1, DPYSL3, KBTBD6-DT, RAB29, KDM4B, AIMP2, LINC02723, CEP55, ACTR8, KLF16, NDUFS4, AARD, AL135786.2, TWIST2, OCRL, ENSG00000279014, SSTR3, MTND1P15, SMPD3, LINC00862, RAPH1, TXNIP, SPRED2,
Z83851.2, TTC17, AKAP1, RIPK3, HACD1, ZNF692, ENSG00000280077, AL132656.3, RRAGA, THBS3, ENSG00000230444, B3GALT9, UHMK1, PTGS2, DSCC1, ENSG00000260005, AC092720.1, OVOL2, MED7, AC022915.3, PLEKHG1, HTR7, CDK6, GUSBP1, RPL36P20,
FNDC1, OSER1-DT, TGFBR2, TENM2, ZNF365, ITGB8-AS1, RIPK2, MESP1, EXD1, RAB11FIP1, RNU2-17P, DACT1, ADPRHL1, ENSG00000177738, ENSG00000275312, ENSG00000255790, PRKG1-AS1, WDR11-DT, MARF1, MTND2P12, FHAD1, ENSG00000250103, CUL3, RNVU1-31, MIR3195,
KLHL11, CHI3L2, MRPL40, THNSL1, AARS1, ENSG00000268140, DNAAF4, R3HDM2, ZNF321P, TTF1, ENSG00000230337, HCK, ENSG00000176912, IL3RA, LOC101928965, NUDT16-DT, ENSG00000250938, GEMIN6, ENSG00000272146, PLLP, ARHGAP22, WDR76, EVA1C, NKX2-6, SHC2,
MYBPC1, PPP2R5CP, IARS1, MRPL11, AL162595.2, ENSG00000228643, TYW2, ENSG00000276496, ZFP64, MIR6865, RPAIN, MYO1F, LRFN3, IMPDH2, RBFOX3, ENSG00000280167, DET1, KLF10, AC055720.1, SLC35G5, VCAM1, ENSG00000235369, RELB, ENSG00000260990, FAM167A,
CREG2, Z97192.3, CREBZF, THEMIS, ENSG00000278995, POLR3B, BTN3A3, OXNAD1, TNRC6C-AS1, PLEKHA8, AL645608.8, MZT2A, LINC01163, CLC, KPNA2, GTF2H4, LOC105371129, DNAAF9, ENSG00000280778, IGFBP1, IGBP1C, YPEL2, NPW, OR2W1-AS1, PQBP1,
CFAP157, SH2D2A, KCNG1, SULT1B1, DOCK8, SEPTIN10, LOC100128079, AL133387.1, ENSG00000271538, CLIC2, AP2S1, SACM1L, AL022328.3, STT3A, CNN2P12, RUNX3, XRN1, YKT6, DLG1-AS1, USP38, PAQR3, MAG, LOXL4, LHFPL5, EVA1B,
POLG2, AL354726.1, ENSG00000223398, ZNG1E, EIF3J, ENSG00000231728, CCL3L3, TAF1D, NAV1, HDHD5-AS1, SBK1, AC243585.2, B3GAT1, TMEM51-AS1, ARMC6, MAP2, Z82244.2, RNF182, BLOC1S1, AL021878.2, AL590822.1, MTG1, LINC01353, COX5BP2, ENSG00000229694,
ENSG00000256704, GLYCTK, SERPING1, ENSG00000248999, PLEKHM2, MIR194-2HG, FAXDC2, PAWR, CD300LF, ENSG00000271547, WLS, LY6D, NHS, OR10H4, WWC2-AS2, SIAE, ENSG00000240006, TPD52L2, UCP2, RAB33B, IGLC1, ILRUN-AS1, ENSG00000261439, ENSG00000266101, ATP11A,
CLOCK, IL38, WASL, METTL8, SHISA5, ENO3, NREPP2, SNORA73B, GNA15, PRELID2, RABEP1, SIX4, CLDN18, TNFRSF8, ENSG00000279372, AC015845.2, ARHGEF9, ENSG00000261549, MCM3, FUT2, CXXC5-AS1, ENSG00000270992, ENSG00000279441, EIF4E, AF129408.1,
POM121L12, IPO13, PCDHGC3, NDUFAF5, GFRA2, PAQR8, ARHGEF38-IT1, ENSG00000159712, AP001486.2, GPATCH8, FAF1, MPV17L, AC006159.1, KLHL30, ENSG00000267519, CCDC122, PSMB2, CROT, POLR2F, NDST1, FNBP1L, CEP192, MMP24OS, ZNF746, GNG4,
ENSG00000265818, NADK, GPM6A, C19orf44, MYO15A, PSMD4, PSIP1, PSMA8, AL160313.2, LEF1, RNU6-1, TFDP1, SOCS1, HSPBAP1, RNU7-27P, RRM2B, SNX1, ATG4B, ENSG00000213131, NOL8, ETNK1, SDF2, SNRPD3, SH3YL1, PCNP,
CYC1, COL28A1, IGHV4-61, AC084125.4, LRRC57, TMEM127, SEC11C, ENSG00000278200, LCE1D, PRPF19, FAM53A, ZNF439, UCHL1, AC006003.1, MYO1H, IL15RA, ADCY2, NELFCD, ENSG00000271616, RTKN2, BUD13-DT, SLC37A1, SNX3, SDF2L1, CHCHD2,
LINC01844, WASL-DT, MIR6797, DOCK3, GPC1-AS1, API5, LOC100533631, LGALS3BP, CRLS1, DMRTB1, NSL1, GAPVD1, GRB2, LINC02328, H2AC2P, SPATA17, EFHD2, IL9R, PTMA, EIF2AK3-DT, HBS1L, USP31, RPL10AP4, ENSG00000279775, HAAO,
CNNM3, FAM9A, ENSG00000270136, ENSG00000229511, AP001372.1, COL19A1, MBLAC2, ZNF532, ENSG00000277916, LAS1L, ADAMTSL5, DNAJC7, ENSG00000278334, GRN, ENSG00000268279, MAP7D3, ZNF154, KLHL8, DYNLT3, EMCN, LAMA5-AS1, UQCR11, HNRNPU, TRERF1, ANKS3,
ZNF761, PRICKLE2, TDRD3, AL158055.1, SMS, NEMP2-DT, ENSG00000213209, ATP2B2, ENSG00000198211, SACK1A-AS1, NACA4P, SMIM20, CCDC59, SMURF1, ZNF175, NFE2L1, CRB2, LINC03014, GPR180, AC090506.1, DNAI2, AL354810.1, ENSG00000229947, MRTFB, RRP36,
ANXA2, POTEE, C11orf42, IGLV1-36, ENSG00000267063, AC009630.2, LUC7L, GLG1, EBF1, HYAL2, H1-6, ENSG00000276706, SLC31A2, NLGN1, ENSG00000233263, FAM41C, ENSG00000273796, H2BC18, ADK, AC009522.1, LOC124905119, DENND5B-AS1, DHX8, RN7SL860P, SLC25A51P4,
ENSG00000242507, ENSG00000279243, SKP2, MPHOSPH9, SPATS2L, LOC100419977, LINC01503, TMEM269, PTPRF, RPUSD3, CDH13, ARPIN-AP3S2, SYNPR, AL023803.3, AC103843.1, DIRAS1, TUBG1, LOC100418888, RN7SL82P, PROK2, CNOT6L, NREP, RPS4XP12, AHNAK2, NUF2,
DDX23, ENSG00000258658, ENSG00000215369, GNB5, H4C16, COQ5, ENSG00000237753, GPR157, AC021678.2, ENSG00000233018, AC091917.1, LCN15, KLRD1, Telomerase-vert, NOTCH2NLA, TEX12, AL358790.1, GPC6, NQO1-DT, AC104521.1, GAR1-DT, MIR4520-2, ZNF276, LMAN2, CD180,
ITGB3, ADAM33, SPEN-AS1, TRIM6-TRIM34, BMS1, HOXA7, AL160408.2, ZNF232, RPS27A, RCBTB2, DNMT1, AL358115.1, AC005383.1, SNORA3A, ENSG00000277524, AC068675.1, TOR1A, SNORD42B, ENSG00000181101, ENSG00000229048, PSMG3-AS1, RSPH1-DT, PSMC3, ENSG00000275069, AC091053.2,
MON1B, ENSG00000176222, AC025187.1, KAZALD1, LINC02550, AL118558.3, TLL1, ERLEC1, AKAP8P1, KRT18P36, RFXANK, ENSG00000261002, TMEM51, SYNE1-AS1, MPLKIP, LOC124905092, CYBC1, RPS11P5, MRPS31P5, SEMA3C, CEP152, DIAPH2-AS1, HS1BP3, AKNAD1, COX8CP1,
ZNF507, IFIT1, NCF2, CSTB, FAAP20, NPEPPS, ENSG00000277124, LOC100288172, ENSG00000275559, ALG14, HEY1, ENSG00000279785, EML4, TCEANC2, LRRTM1, AL359649.1, ENSG00000235629, LYRM2, BCLAF1, L3MBTL4, TRMT10A, CCNQ, ENSG00000203709, ZRANB3, ENSG00000239941,
COL16A1, AP003354.2, GALNT16, MIR3180-4, MT-ND6, ADAR, DMGDH, PARAIL, TLE3, RNU5B-1, AC021491.3, AC011509.2, ENSG00000235790, KIF26A, ENSG00000214369, ENSG00000230097, DRC12, ENSG00000237947, RAD21, LINC02200, RCN1, ENSG00000227078, LINC01140, MDS2, TRIM17,
HIP1, MAN1B1-DT, PID1, ENSG00000253186, MBD5, ENSG00000259441, RN7SKP122, LIN28B, CCDC91, USP21, ENSG00000280325, DYRK3-AS1, RABL6, COX18, GNAS, ASNSD1, GOT2, PRKCG, EIPR1, CYCS, TRIM51, INPP5D, DLEU2, CYSLTR1, RNY3,
ENSG00000259269, LINC00941, STIM1, RNA5SP481, HTR5A-AS1, PTCHD1, ZNF609, ENSG00000255010, TRBJ2-5, ENSG00000228283, TXNDC17, SUGP2, SPTBN5, RUSF1, SOX9-AS1, GRAMD4, RUMY1, INTS6, MYADM, HLA-C, STAG1, AC011731.1, DTWD1P1, ENSG00000254553, TRD-AS1,
AL356652.1, NACA2, MT-CO1, MIR3155A, TPTE2-AS1, ATP1A1, ADO, TCEANC, TSHR, P4HA2, RYR3, RIN1, SCARNA13, TTC9-DT, ENSG00000268173, ABHD14A, RUBCN, TRIM39, TLR3, AL732292.2, MIR96, NECTIN3, PDIA5, LOC124900561, LOXHD1,
ENSG00000278055, RAPGEF5, DPPA5, ENSG00000255166, PPARD, SH3GL1, GSTK1, KLHL2, ENSG00000233255, TRAC, ENSG00000279528, ENSG00000279212, POLR1C, RNA5SP486, MACROD1, TUSC1, DST, KLHL22, ENSG00000214189, ENSG00000234494, ZNF316, PUS10, PKDCC, BARX2, MUCL1,
DFFA, BEND4, CSNK1G2, CBR1, ENSG00000256514, SPNS3, ENSG00000240535, TUBA8, CACNB3, MIR125A, PLEKHA3, ZSCAN26, ENSG00000213386, ENSG00000233352, ENSG00000253224, SLC12A2, RNASE6, SLC25A11, ATXN7L3-AS1, ZSCAN18, NR4A1, CENPH, KDM2B, ENSG00000234174, ENSG00000179082,
LINC01600, NPRL3, CARD10, FUT9, CCDC157, PTGER1, LINC01007, MYH7B, ARL5C, LIMD2, AC016257.1, CRK, MYPOP, EEF1A1, ZNF510, RHOC, ENSG00000237806, KLK11, ZNF428, ELK4, TES, ENSG00000216775, EXTL3, AC245884.1, AC079447.1,
BLNK, INS, IPO5, PAX8, ENSG00000260572, AC010737.1, ENSG00000264575, BAX, ALX1, KCNN1, BAZ2B-AS1, ENSG00000266236, DNAJC3, ENSG00000268797, HAPLN4, CYP4F22, TSFM, CAMK2G, ENSG00000261614, HSPB6, DBT, SLC35D4, FBXL5, LINC01224, SATB2-AS1,
EEF2KMT, ACSL5, ENSG00000249773, RND3, ENSG00000235672, TCTN1, PLP2, TMEM14A, STPG4, SREK1IP1, DCTN1, ENSG00000228265, INSL6, SNORA51, GZMM, ATG4A, OR51N1P, AC138207.4, ABTB2, CDRT15P3, GBP6, ENSG00000229087, RPL8P5, AC009166.1, PEBP1,
MAPT-IT1, MIR1260B, HK2, STEAP3, RNU1-1, ATP6AP2, RNF138, TRIP13, RNU6-535P, UBXN4, LY75, ENSG00000276805, FTMT, ZNF579, IGLV2-14, ENSG00000283663, LMNB1-DT, AC007881.3, DIAPH1-AS1, TMA7B, FER1L4, AL137078.1, PABPC1L, DUT, RN7SKP70,
H3-4, ENSG00000238344, ZGPAT, ZDHHC17, ENSG00000279983, HIGD1A, RNU6-1213P, ENSG00000241095, ENSG00000224897, ICE1, DDX60, LOC105372165, PLEKHG7, AC004771.4, RNA5SP390, FAM86B3P, ZNF71, ENPP7, CALU, COMMD8, ENSG00000232406, RAD21-AS1, RPLP2P4, ENSG00000257477, TELO2,
LOC105371240, ZNF773, JRKL, LINC02739, MIR762, CSTF2, TEX30, ENSG00000234279, MIR647, PDGFRB, WWP2, SLC16A13, MIR22HG, DRC11, PAX1, TBKBP1, GABRB3, ATP5PF, TCF20, ASAP1, ENSG00000252096, SLC25A15, NBPF14, SNX33, FAM110C,
TMEM106C, MCM3AP, LARP1BP1, SLC17A5, RXRB, PTRHD1, UBQLN1, KCNK4, FBXO36, ENSG00000144455, SELENOH, ENSG00000225138, RNA5SP259, TNFRSF10B, NDUFV1-DT, MICAL3, BTK, LINC01090, CCT6P1, NPR3, E2F8, CEACAM16, ENSG00000273433, FER1L5, HIP1R,
TPSP2, MTCO3P12, FGF8, RBBP7, MIR4777, ENSG00000276859, GSX1, NEDD9, ZNG1A, ACSL6, ENSG00000229853, ENSG00000273724, MMP26, LINC-PINT, ENSG00000255200, IL12A, ENSG00000256827, ENSG00000266473, LINC01134, RN7SL357P, ENSG00000268870, ENSG00000280205, CCDC38, SH3GLB2, IGHV3-52,
Z82214.1, ZC2HC1C, POFUT1, EMC3, UBE2F-SCLY, TMEM61, ENSG00000247844, KCNB2, ENSG00000236555, PALM2AKAP2, TOLLIP, ENSG00000233020, ZNF354C, MAP3K5, ENSG00000255093, EXOC3L4, PON2, BMS1P4, ENSG00000246263, AP001458.1, ENSG00000270332, ZNF620, OSGIN2, SLC2A4RG, ENSG00000237352,
MIR4493, FRYL, TMEM266, RIIAD1, C14orf39, LTBR, PLEKHG4B, SMIM29-AS1, AC034154.1, ENSG00000233483, DFFBP1, KLC3, ACOT9, NUDT5, PARL, ERI1, ATP6V1H, RPS6P9, SLC12A9-AS1, TMEM14B, MIR3927, ENSG00000271099, PRMT5, RNU4-49P, ANKMY1,
SLC38A2, HSPE1P28, APOOL, HCFC1R1, INSM2, ENSG00000250966, ZNF526, TRGV2, NMTRQ-TTG12-1, ENSG00000232603, PAWRP1, KCNE2, WDTC1, DCDC2B, RNF17, TAF12, ZNF57, USH1G, DNAJB6P5, GPR107, ENSG00000214121, MYLK, GRHL1, CAPZA1, TRAV22,
NENF, CACNG4, AC027682.6, C8orf33, ENSG00000179362, ENSG00000248118, CWC15, CSF1R, DOP1A, POLN, GALNT5, RITA1, ENSG00000267125, ENSG00000279672, CD248, RPS12, RBCK1, MIR548AL, BEST3, MIR454, DLEC1, ZNF69, DACH2, C16orf95-DT, NAPB,
LINC02256, KCNH8, ENSG00000267852, ENSG00000237234, ENSG00000277755, BNIP3P8, YIPF3, MIR6744, TDRD7, KDM4D, SMAP1, ENSG00000244573, KDM5B, CMC4, USP36, LY96, FILIP1L, NCAPG2, AC010271.2, AP001610.3, PRR13, C8orf48, RPL13P2, UBE2K, NVL,
CSRP1, AC112187.3, ENSG00000260498, RHEB, ENSG00000271042, C3AR1, POU2AF1, ITPKA, CUL5, ADCY3, CD72, FOXP2, ENSG00000254518, RNF130, PTPN11, FTH1, TRIM37, RIPK1, ZNF407-AS1, ENSG00000263050, RNU6-1237P, SOX10, SNRNP27, AC018553.2, LINC02434,
PIGL, VWA5B1, VAX1, BAIAP2L1, MIR4733HG, RPS6KB1, RNU7-195P, CHRNA7, COX11, ZNF84, ENSG00000271857, PEX11A, ZNF438, SMAD1, ZNF200, SEC13, SNX21, ENPP5, RHBDF2, ANKRD26, LRRC75A, RFTN1, ART3, AC104985.2, INTS6L,
ENSG00000257065, TMEM65, STIMATE-MUSTN1, ZNF658, ENSG00000265451, RAB3B, SNORD115-16, ENSG00000256450, ST6GALNAC1, FLCN, RARRES1, CNTRL, SLAMF9, TNFRSF1A, SH3RF2, LINC02757, ENSG00000254271, AL590644.1, MIR6728, RNF166, NEK6, MAN2C1, PET117, FN3KRP, ENSG00000271991,
RPSAP17, RPL17P27, AC087752.4, ENSG00000231513, NDUFAF2, ENSG00000235010, MYL5, AC018552.2, IL5, RPS12P9, AL358933.1, WARS2-AS1, TASP1, H1-9P, CYP26C1, AC010139.1, SPTSSA, SNORA77, LOC124900398, TRAV29DV5, COX14, DENND6A, TDP2, RPPH1, MIR550A2,
NKX3-2, MX1, ANKRD30B, TTC36-AS1, SPTLC2, LINC00635, MIR138-2, AC009831.1, AKAP13, LOC105372430, CLEC2D, SLC43A2, SLC7A5, BCR, PIK3CA, AC026726.1, FRMD8, ENSG00000280121, CPEB2-DT, MTHFS, AVPI1, NBN, PLCB2, SIAH1, ATP10B,
PER2, ARAP2, LSM14A, LINC00237, RUFY3, ENSG00000203546, ENSG00000272410, BCL3, PLPP6, ENSG00000259827, DIMT1, RPL21P68, UBA1, GBE1, RNU6-169P, GTF2H2C, MSANTD3, HEATR4, HS3ST4, DNAJC1, AC005162.2, ENSG00000283686, CIMAP1B, ENSG00000268361, CALR3,
LOC105369728, ENSG00000267153, ENSG00000283430, WDR27, H2BC17, ENSG00000275945, OTOG, ENSG00000262302, TSEN2, MIR6796, MTF2, DMBT1L1, TMEM200B, REXO4, VTN, ENSG00000242687, RBAK, ERICH6, ENSG00000270218, RSL1D1, SELENOV, PANK3P1, MIR3921, PDE3A, BDH1,
UACA, ATIC, ENSG00000254871, PPBPP2, GPD2, HOXB1, ENSG00000274409, DCAKD, RHO, CROCCP2, ENSG00000215034, RIOX1, NAA20, ZNF791, TMEM92, CCDC42, DDIAS, TCHP, RAP1GAP2, CUBN, KDM5C, JPH1, PPM1K, MICB, METTL3,
ZNF487, NDUFA7, TATDN1, KIFAP3, ENSG00000223657, RGL2, ZBTB4, ENSG00000235554, XRCC4, ANKRA2, AC006299.1, TSTD2, NRAD1, PHF14, POLR1HASP, ENSG00000233720, AEBP2, GIMAP2, SPATA1, ABCF2, P4HB, PUS1, RNA5SP76, MRPL47, TAFA4,
TRPA1, WAPL, RPS14, ITGB2-AS1, AMIGO2, ZNF781, ENSG00000231770, LPGAT1, DUSP10, PTPRE, AGXT, MIR596, ZNF300, AC011516.1, B4GALT1, TOMM40L, GFI1, ENSG00000259080, ENSG00000237349, BPIFB4, LIN28B-AS1, TARDBP, ENSG00000214264, SFRP2, MCCC1,
LRRN4, CENPO, MCOLN1, ENSG00000231398, PPIA, CD46, ENSG00000259755, ANO10, AC026495.1, ENSG00000234402, HERC2, EEF1A1P34, ENSG00000226683, LURAP1, DLX3, RNF128, FBXO31, MOGS, ENSG00000280222, TBCA, DQX1, UNC45A, ENSG00000213201, HAR1B, CCL25,
RAB7A, ENSG00000224321, ENSG00000215093, MAST3, ENSG00000278077, LMBR1, ENSG00000225486, SIDT1, RINT1, ENSG00000280247, CTRB2, ENSG00000283580, GNA11, PLD3, ELP4, TTC21A, DDX49, ENSG00000242444, HGD, KIAA0040, ENSG00000271727, CEACAM20, ENSG00000237092, ENSG00000230438, ENSG00000259374,
MS4A13, ARHGEF17-AS1, NAA16, SUV39H1, HS3ST3A1, HLA-A, SLC7A5-AS1, ENSG00000278041, PATL2, ACAP1, ENSG00000234352, ENSG00000226755, SLC16A7, FBXO7, STXBP5, MAB21L4, AC008403.3, NR1I2, CDV3, ENSG00000230084, ENSG00000172974, AL121829.2, LRRC30, GAPDHP46, MAP4K5,
ENSG00000277119, MIR3939, LGALS9, LINC02693, AACS, AC024575.1, RLF, NDUFV1, ENSG00000263934, MLPH, ENSG00000262728, TRPM2, ENSG00000247699, ZIM2-AS1, MATCAP2, SPO11, NUS1, RNF11, HSPA14, CCND3, SERPINC1, LBX1, PDHB, LINC01252, RETSAT,
UQCRFS1-DT, CARMIL2, RNF26, GINM1, DNTT, ZKSCAN5, MMP11, DHX15, CNTN5, ENSG00000278655, GRHL2, ENSG00000257545, LOC646804, BTBD10P1, DAW1, KCNQ4, ENSG00000277994, ENSG00000238063, PIGPP4, ENSG00000279908, LOC100652758, AC009088.3, ENSG00000230535, AC009487.3, TNFSF12,
OLIG2, DDX25, RSBN1, AC126177.3, ZCCHC7, C17orf58, SRSF8, IGLV1-51, PYCR1, BANF1, MT1F, TUFMP1, PDE8B, ENSG00000224677, RASSF8-AS1, CCNB2, SKOR2, CASP2, NUDT19P5, TRPS1, ENSG00000203804, ANKMY2, BET1L, AC093620.1, LBX1-AS1,
ENSG00000229723, KIAA1614, AC093865.1, RN7SL685P, RNU5A-1, ENSG00000240759, ME1, DUSP16, ENSG00000258082, CD274, FOXF2, S100A6, OLIG1, DPP4, INTS7, PRR15, JAG1, KRTAP5-1, MT-ND3, AC107072.1, EFHC1, HIST2H2BB, ENSG00000224886, ENSG00000283577, LOC102724159,
ZFHX3-AS1, TMEM218, AFAP1L2, TNIK, SAXO2, SHFL, RERGL, MCPH1, RANBP6, SNCB, SPCS3, DGAT2, ISL2, REEP1, MACF1, PLEKHH3, BBC3, RCC2-AS1, COX19, ENSG00000226419, ARHGEF28, MIR4261, DUSP11, LOC389602, ENSG00000273155,
SNORA65, ZFHX4-AS1, ENSG00000253204, TRAPPC12, CLPSL2, AC211433.2, RNA5SP359, MASCRNA, ENSG00000279520, OGDHL, TAX1BP1, CYP2S1, PPM1G, ENSG00000231208, RN7SL471P, PCGF3, ENSG00000282527, ZNF16, ZNF436-AS1, DNAI1, MYG1-AS1, YTHDF2, ENSG00000236936, SNORA78, BSN-DT,
LINC00391, ENSG00000172186, ENSG00000278993, RMI1, PROSER3, RAPGEFL1, SPAG16, EN1, NCOA5, MIR548H2, AC008543.5, NDUFA5, AC002398.2, ZSCAN30, ENSG00000227543, STPG1, LURAP1L-AS1, PA2G4, MIR4710, AC025287.2, MIR7-3, CETP, PAK2, PITPNM2, GOLT1B,
LOC105372753, STMND1, MARCHF4, QTRT2, WNK3, MORF4L1, UBA5, ENSG00000251209, UBOX5-AS1, CCDC102B, LOC647132, ENSG00000267168, MUSK, AC139887.1, UBE2J2, MRPL3, CDK11A, STN1, SLC5A3, SLC38A8, LYPD3, ENSG00000227532, LRRC9, PGD, PSMG4,
CRTAC1, ENSG00000279069, AC092542.1, RNU1-108P, HBP1, HBQ1, RPL21P25, TNFRSF10C, CPS1, AC005225.2, LIN54, AGRN, ENSG00000270607, RN7SL1, URB1, SLX4IP, SNRPB2, NOP16, TZMP1, ENSG00000264179, RNU6-905P, LINC02347, RPL7L1, AC138057.1, ENSG00000255642,
KRT72, ZNF813, AL662791.1, SLC37A2, NBPF9, FAM117B, MED29, LBX2, ENSG00000266994, DNAJC25-GNG10, PPT2, TTC39B, ARFRP1, SEMA6A, LINC02343, ERICH1, TAGLN2, BTG2, TTLL8, IL17RD, ENSG00000278953, TRBV10-3, XYLT2, AC012358.3, ENSG00000268858,
GCN1, CUL4A, FAM89B, ENSG00000230284, AL590483.1, CCDC13, ENSG00000225690, OBSCN, H4C8, NLRC5, TMEM123-DT, ZNF527, ZNF804B, ENSG00000256372, ZNF571, DNAJB6P8, U2SURP, RNVU1-19, CYB5D1, AL031186.1, UNC80, CCDC32, HPX, CBR4, NAXD,
PTOV1P1, SOX8, ENSG00000280194, FABP5P3, GEN1, MGC16275, SLC37A4, ANKRD7, LRATD2, LINC00528, TBC1D25, ZNF221, MEIS1, TERLR1, TMEM11, ITPRIPL2, DNASE1L1, PDE6G, KITLG, MIR4449, MLF1, TUBA1A, ZNF850-DT, ELFN1-AS1, ENSG00000278901,
LSM1, ZNF528, LAMP1, RPL7P44, WBP11, SRSF4, QPCTL, NOXO1, OGFOD3, CCR2, CAPNS1, ENSG00000268267, MIR3912, TTBK1, PHLDB1, MBD2, TMEM74B, ENSG00000203435, TFAP4, PITX1-AS1, OLR1, LINC00605, NXF3, BX255925.1, CCPG1,
ST14, ZNF772, UBE2E2, ENSG00000224769, SYK, PCBP1-AS1, BTNL9, UBE2E3, GRHL3, AL591441.2, ENSG00000257319, CFDP1, SCFD2, COQ7-DT, KCNIP2-AS1, LINC00846, PAQR9-AS1, ORMDL3, LRCH2, REL-DT, PWWP2B, SLC25A3P1, ENSG00000273677, STX7, STXBP1,
DDX59-AS1, ITGA7, AC004477.3, MDK, AL357033.3, LOC100420424, ZNF493, HTR7P1, ELK1P1, STAB1, FBXW11, SNORD4B, MAP3K2-DT, RPS27, NPHP1, PCDHA1, AC084036.1, MIR6858, NOPCHAP1, AL049651.2, THEM6, RPSAP46, USF2, ENSG00000268364, SFI1,
TAF1A-AS1, DARS1-AS1, PXMP2, SLC2A9-AS1, GARIN5A, HGH1, DDHD1, CCNT1, SLC7A9, ENSG00000258048, GLYR1, AP2M1, SIPA1L3, RN7SKP127, ENSG00000196096, LOC124904695, WIPI2, ENSG00000224043, CYSLTR2, PKNOX1, ENSG00000280062, ATXN2-AS, ZNF619, MBNL1-AS1, SYDE1,
LINC01888, ACKR2, ENSG00000225585, A1BG-AS1, NUDT11, C3orf70, TULP1, GLT8D1, ENSG00000225745, NPLOC4, MARCHF2, RNA5SP242, PTPRCAP, LINC00996, RNA5-8SP2, ENSG00000272662, ENSG00000262001, ENSG00000250025, TIMM50, ENSG00000214269, AC093833.1, ENSG00000151327, AC106732.1, IL18, SLC15A4,
TRIM25, AL133343.1, SLC2A2, RARRES2P5, AP5B1, NME3, VPS4B, RNY1, CSF3, ENSG00000256972, ENSG00000279121, GPBP1L1, ENSG00000227556, SPON1, IRS1, CA5B, MAL2, AL354984.2, MAP3K21, RPL14, TLR5, ENSG00000182625, FARSB, ENSG00000254596, NXNL2,
HNRNPAB, GBA1, SLC46A1, LYPLAL1-DT, RPS29, MIR6863, CIDEA, ZNF333, PGK1, ST6GAL1, GCK, RGS1, ZMYM1, IGSF23, PRR5-ARHGAP8, TRAJ55, TPCN1, MFF-DT, ANXA3, BRD3, PIK3R5, CAPRIN1, TRPM3, LYVE1, MT-TS1,
SDHD, MAT2B, ESS2, FAM81B, ABAT, PDPR, AC005224.1, IL18RAP, LINC01609, RPL21, MAP6D1, APCDD1, LINC01990, ACOT11, AC008655.2, ENSG00000278778, EPHA7, OR8A2P, YWHAE, RN7SKP34, AC130324.1, ENSG00000275666, RND2, GCHFR, ENSG00000233836,
ARMC12, POLR1B, AL592464.2, AC079305.3, EXOSC5, ENSG00000216813, AL392086.1, ENSG00000256167, GTF2IP1, KLK6, GTF2A1, MSI1, AC074286.1, ENSG00000270699, SHISA9, CYP17A1-AS1, ZSCAN10, OGA, MED15, ENSG00000280414, ENSG00000230400, KCNMB1, TAFAZZIN, AC127024.3, AC019197.1,
ENSG00000224466, DAO, QSOX2, ZBTB34, MIR99AHG, ENSG00000283138, DNM3, POU2F3, RNF169, ENSG00000272556, PRPS2, ENSG00000260018, HACD2, PYM1, INAFM2, TRIM15, SAR1B, NUDT15, PLA2G4F, HRH1, CENPQ, ENSG00000273908, CEP295NL, ENSG00000239500, ADTRP,
ENSG00000236439, PTOV1-AS1, ZNF440, AL109811.4, MYOM1, COMMD4, ZFAND3-DT, TMEM198B, GRB7, ZNF540, HCG20, ENSG00000271343, LINC02226, CHIT1, GDF9, AC107029.2, TSHZ2, SRP72P2, MAP3K13, PCLAF, VPS45, ENSG00000273189, FBXO24, ENSG00000271196, ANXA4,
PNPLA1, ESPNL, ENSG00000273259, ENSG00000235021, SRSF11, MCTS1, SARM1, CNIH3-AS2, SALRNA2, SPMAP1, ENSG00000227758, RNF212, AC107081.2, MIR6089, SLC35D3, TONSL, KAT5, KLRC1, TLR9, WHR1, ENSG00000231261, BLACE, EDN1, AL136172.1, TRIM29,
GSTM4, RNU6-623P, SFTPC, ZNF704, LOC101929073, ATMIN, AL513324.1, NEK8, ENSG00000224452, CLASP1, NUP153, ENSG00000259843, FGD3, SP1, C11orf97, CCL1, IMPDH1P10, LRRC40, CYYR1-AS1, MRPS31, ENSG00000227803, CXCL3, TPM2, RN7SKP141, RAB33B-AS1,
EVA1A, SPATA31G1, BICC1, FSD2, SVIL-AS1, SNORD4A, CD1C, MIEN1, CDC42, LOC105374971, ATP5MG, MYEF2, TRAPPC4, SENP7, AP001469.3, ENSG00000270542, FAM219B, CCN1, HEMK2, HMGN5, BTBD3-AS1, ENSG00000253553, IQSEC3P3, GGT1, DGKZ,
ICAM3, CYP21A2, UQCR10, EGFLAM, RAB42, FCGR1BP, MRPL21, ENSG00000214425, CNOT2, AL513327.1, RN7SL692P, NTRK1, ENSG00000267287, ENSG00000251482, ENSG00000231916, HSPE1-MOB4, STARD3, RAD1, BLTP3B-DT, CCDC121, ENSG00000271707, AC011468.3, AC020934.2, TDH, PPP1R14A
